# PMC6292939-41598 2018 36168 MOESM8 ESM.xlsx-MECP2-Metastasis MECP2

Organism: Homo sapiens
Source: Enrichr library Rummagene transcription factors
Set type: gene sets mined from supplementary tables of open-access papers
Resource: https://rummagene.com/

Genes (9):
GTF2F2, LMO7, PCIF1, SRCIN1, ARHGEF7, RTKN, SHISA4, STK24, ZNF251

Study: PMC6292939
